Disease: Metabolic myopathy due to lactate transporter defect
Species: Homo sapiens
Database: Orphanet rare diseases and associated genes
Description: Metabolic myopathy due to lactate transporter defect is a rare metabolic myopathy characterized by muscle cramping and/or stiffness after exercise (especially during heat exposure), post-exertional rhabdomyolysis and myoglobinuria, and elevation of serum creatine kinase.
Identifier: ORPHA:171690
Parent terms: is a Metabolic myopathy

Associated genes (1):
- SLC16A1 (solute carrier family 16 member 1): disease-causing germline mutation(s), PMID:10590411
